Cell type: Intercalated A cell, Kidney
Species: Mus musculus
Database: CellMarker 2.0
Cell Ontology: CL:0005011
Papers: Representation and relative abundance of cell-type selective markers in whole-kidney RNA-Seq data. Kidney international 2019 (PMID 30826016)
Tissue: Kidney
Condition: normal

Marker genes (4):
- Aqp6 (aquaporin 6): experiment (PMID 30826016)
- Dmrt2 (doublesex and mab-3 related transcription factor 2): experiment (PMID 30826016)
- P2ry14 (purinergic receptor P2Y, G-protein coupled, 14): experiment (PMID 30826016)
- Slc4a1 (solute carrier family 4 (anion exchanger), member 1): experiment (PMID 30826016)
